Disease: metachondromatosis
Species: Danio rerio
Database: Alliance of Genome Resources disease annotations
Description: An osteochondrodysplasia characterized by the presence of both multiple multiple enchondromas and exostoses that has material basis in heterozygous mutation in the PTPN11 gene on chromosome 12q24.13.
Identifier: DOID:0111512
Synonyms: METCDS
Parent terms: is a hereditary multiple exostoses; is a Bone Neoplasms
Evidence codes: IEA electronic annotation

Associated genes (2):
- ptpn11a (protein tyrosine phosphatase non-receptor type 11a): implicated via orthology, IEA based on PTPN11 (Hsa)
- ptpn11b (protein tyrosine phosphatase non-receptor type 11b): implicated via orthology, IEA based on PTPN11 (Hsa)
